Organism: Homo sapiens
Source: miEAA, GO Annotations indirect mature

microRNAs (670):
hsa-let-7b-5p, hsa-let-7e-5p, hsa-miR-1-3p, hsa-miR-101-3p, hsa-miR-103a-3p, hsa-miR-105-5p, hsa-miR-106b-5p, hsa-miR-107, hsa-miR-10a-5p, hsa-miR-1179, hsa-miR-1199-5p, hsa-miR-1202, hsa-miR-1203, hsa-miR-1207-5p, hsa-miR-1226-5p, hsa-miR-1228-3p, hsa-miR-1229-3p, hsa-miR-1229-5p, hsa-miR-1233-5p, hsa-miR-1236-3p, hsa-miR-1237-3p, hsa-miR-124-3p, hsa-miR-124-5p, hsa-miR-1244, hsa-miR-1247-3p,
hsa-miR-1252-5p, hsa-miR-125a-3p, hsa-miR-125a-5p, hsa-miR-125b-5p, hsa-miR-1262, hsa-miR-1266-3p, hsa-miR-1268a, hsa-miR-1268b, hsa-miR-1273c, hsa-miR-1273h-5p, hsa-miR-1275, hsa-miR-128-3p, hsa-miR-1285-3p, hsa-miR-129-5p, hsa-miR-1304-3p, hsa-miR-132-3p, hsa-miR-1323, hsa-miR-133a-3p, hsa-miR-133a-5p, hsa-miR-133b, hsa-miR-138-5p, hsa-miR-143-3p, hsa-miR-145-5p, hsa-miR-146a-5p, hsa-miR-146b-5p,
hsa-miR-1470, hsa-miR-147a, hsa-miR-148b-3p, hsa-miR-149-3p, hsa-miR-150-5p, hsa-miR-153-5p, hsa-miR-155-5p, hsa-miR-15a-5p, hsa-miR-15b-5p, hsa-miR-16-5p, hsa-miR-17-3p, hsa-miR-17-5p, hsa-miR-181a-5p, hsa-miR-181d-5p, hsa-miR-1827, hsa-miR-184, hsa-miR-185-3p, hsa-miR-186-5p, hsa-miR-18a-5p, hsa-miR-18b-5p, hsa-miR-1908-5p, hsa-miR-1909-3p, hsa-miR-1910-3p, hsa-miR-1915-3p, hsa-miR-1915-5p,
hsa-miR-192-5p, hsa-miR-193a-3p, hsa-miR-193b-3p, hsa-miR-194-3p, hsa-miR-194-5p, hsa-miR-195-5p, hsa-miR-197-5p, hsa-miR-1972, hsa-miR-1976, hsa-miR-199a-5p, hsa-miR-19a-5p, hsa-miR-19b-1-5p, hsa-miR-19b-2-5p, hsa-miR-200b-3p, hsa-miR-200c-3p, hsa-miR-200c-5p, hsa-miR-203a-3p, hsa-miR-204-5p, hsa-miR-205-3p, hsa-miR-205-5p, hsa-miR-2053, hsa-miR-208a-5p, hsa-miR-208b-5p, hsa-miR-20a-5p, hsa-miR-20b-3p,
hsa-miR-20b-5p, hsa-miR-211-5p, hsa-miR-2114-5p, hsa-miR-2115-5p, hsa-miR-2116-5p, hsa-miR-212-3p, hsa-miR-212-5p, hsa-miR-214-3p, hsa-miR-215-5p, hsa-miR-216a-3p, hsa-miR-216b-3p, hsa-miR-218-5p, hsa-miR-219a-1-3p, hsa-miR-219b-3p, hsa-miR-22-5p, hsa-miR-221-3p, hsa-miR-222-3p, hsa-miR-223-5p, hsa-miR-224-3p, hsa-miR-224-5p, hsa-miR-2276-3p, hsa-miR-2276-5p, hsa-miR-2355-5p, hsa-miR-23a-3p, hsa-miR-23a-5p,
hsa-miR-23b-5p, hsa-miR-24-3p, hsa-miR-2467-3p, hsa-miR-25-3p, hsa-miR-25-5p, hsa-miR-2681-5p, hsa-miR-26b-5p, hsa-miR-27a-3p, hsa-miR-27b-3p, hsa-miR-27b-5p, hsa-miR-297, hsa-miR-299-3p, hsa-miR-29a-3p, hsa-miR-29b-3p, hsa-miR-29c-3p, hsa-miR-302f, hsa-miR-3074-5p, hsa-miR-30a-5p, hsa-miR-30b-3p, hsa-miR-30c-1-3p, hsa-miR-30c-2-3p, hsa-miR-30c-5p, hsa-miR-31-3p, hsa-miR-3115, hsa-miR-3120-5p,
hsa-miR-3122, hsa-miR-3126-5p, hsa-miR-3132, hsa-miR-3134, hsa-miR-3148, hsa-miR-3154, hsa-miR-3157-5p, hsa-miR-3159, hsa-miR-3160-3p, hsa-miR-3161, hsa-miR-3162-5p, hsa-miR-3163, hsa-miR-3178, hsa-miR-3180, hsa-miR-3180-3p, hsa-miR-3180-5p, hsa-miR-3183, hsa-miR-3185, hsa-miR-3187-5p, hsa-miR-3196, hsa-miR-32-5p, hsa-miR-324-3p, hsa-miR-326, hsa-miR-331-3p, hsa-miR-335-5p,
hsa-miR-338-3p, hsa-miR-33a-5p, hsa-miR-33b-5p, hsa-miR-340-3p, hsa-miR-342-3p, hsa-miR-342-5p, hsa-miR-34a-5p, hsa-miR-34c-5p, hsa-miR-3612, hsa-miR-3613-3p, hsa-miR-3619-5p, hsa-miR-363-3p, hsa-miR-3652, hsa-miR-3663-3p, hsa-miR-3664-5p, hsa-miR-3667-3p, hsa-miR-367-3p, hsa-miR-367-5p, hsa-miR-3680-3p, hsa-miR-3681-3p, hsa-miR-3682-5p, hsa-miR-3688-3p, hsa-miR-3689a-3p, hsa-miR-3689b-3p, hsa-miR-3689c,
hsa-miR-369-3p, hsa-miR-3691-5p, hsa-miR-3714, hsa-miR-371a-5p, hsa-miR-371b-5p, hsa-miR-372-5p, hsa-miR-373-5p, hsa-miR-374a-5p, hsa-miR-374b-3p, hsa-miR-374b-5p, hsa-miR-376a-3p, hsa-miR-376b-3p, hsa-miR-376b-5p, hsa-miR-376c-5p, hsa-miR-377-3p, hsa-miR-377-5p, hsa-miR-378g, hsa-miR-379-3p, hsa-miR-383-3p, hsa-miR-3913-5p, hsa-miR-3915, hsa-miR-3916, hsa-miR-3918, hsa-miR-3919, hsa-miR-3921,
hsa-miR-3927-3p, hsa-miR-3928-3p, hsa-miR-3929, hsa-miR-3934-5p, hsa-miR-3939, hsa-miR-3942-3p, hsa-miR-3942-5p, hsa-miR-3945, hsa-miR-3972, hsa-miR-3973, hsa-miR-3978, hsa-miR-409-3p, hsa-miR-411-3p, hsa-miR-411-5p, hsa-miR-412-3p, hsa-miR-421, hsa-miR-424-5p, hsa-miR-4253, hsa-miR-4257, hsa-miR-4259, hsa-miR-4264, hsa-miR-4265, hsa-miR-4269, hsa-miR-4271, hsa-miR-4273,
hsa-miR-4279, hsa-miR-4282, hsa-miR-4283, hsa-miR-4284, hsa-miR-4287, hsa-miR-4289, hsa-miR-429, hsa-miR-4293, hsa-miR-4296, hsa-miR-4297, hsa-miR-4300, hsa-miR-4303, hsa-miR-4307, hsa-miR-4314, hsa-miR-4322, hsa-miR-4325, hsa-miR-4328, hsa-miR-4425, hsa-miR-4430, hsa-miR-4433a-5p, hsa-miR-4433b-5p, hsa-miR-4436b-3p, hsa-miR-4436b-5p, hsa-miR-4446-3p, hsa-miR-4447,
hsa-miR-4455, hsa-miR-4464, hsa-miR-4468, hsa-miR-4469, hsa-miR-4472, hsa-miR-4478, hsa-miR-4482-3p, hsa-miR-4486, hsa-miR-4489, hsa-miR-4491, hsa-miR-4492, hsa-miR-4498, hsa-miR-449a, hsa-miR-4505, hsa-miR-450a-1-3p, hsa-miR-4510, hsa-miR-4511, hsa-miR-4512, hsa-miR-4514, hsa-miR-4522, hsa-miR-4524a-5p, hsa-miR-4524b-5p, hsa-miR-4525, hsa-miR-4533, hsa-miR-4534,
hsa-miR-4537, hsa-miR-455-3p, hsa-miR-4632-5p, hsa-miR-4635, hsa-miR-4640-5p, hsa-miR-4643, hsa-miR-4645-5p, hsa-miR-4646-3p, hsa-miR-4649-3p, hsa-miR-4650-5p, hsa-miR-4651, hsa-miR-4653-5p, hsa-miR-4656, hsa-miR-4657, hsa-miR-4659a-3p, hsa-miR-4659b-3p, hsa-miR-4662a-3p, hsa-miR-4664-5p, hsa-miR-4665-5p, hsa-miR-4667-3p, hsa-miR-4668-5p, hsa-miR-4673, hsa-miR-4677-5p, hsa-miR-4681, hsa-miR-4685-3p,
hsa-miR-4685-5p, hsa-miR-4690-5p, hsa-miR-4691-3p, hsa-miR-4691-5p, hsa-miR-4692, hsa-miR-4694-3p, hsa-miR-4695-5p, hsa-miR-4701-3p, hsa-miR-4703-5p, hsa-miR-4705, hsa-miR-4706, hsa-miR-4707-5p, hsa-miR-4708-3p, hsa-miR-4713-5p, hsa-miR-4714-3p, hsa-miR-4719, hsa-miR-4722-3p, hsa-miR-4722-5p, hsa-miR-4723-3p, hsa-miR-4723-5p, hsa-miR-4725-3p, hsa-miR-4726-5p, hsa-miR-4728-5p, hsa-miR-4731-3p, hsa-miR-4731-5p,
hsa-miR-4735-3p, hsa-miR-4736, hsa-miR-4738-3p, hsa-miR-4742-5p, hsa-miR-4747-5p, hsa-miR-4749-3p, hsa-miR-4749-5p, hsa-miR-4751, hsa-miR-4752, hsa-miR-4755-3p, hsa-miR-4755-5p, hsa-miR-4761-5p, hsa-miR-4763-3p, hsa-miR-4767, hsa-miR-4768-3p, hsa-miR-4768-5p, hsa-miR-4770, hsa-miR-4772-3p, hsa-miR-4776-3p, hsa-miR-4793-3p, hsa-miR-4795-3p, hsa-miR-4796-3p, hsa-miR-4797-3p, hsa-miR-4799-5p, hsa-miR-4801,
hsa-miR-4804-5p, hsa-miR-483-3p, hsa-miR-484, hsa-miR-487a-5p, hsa-miR-487b-5p, hsa-miR-488-3p, hsa-miR-497-5p, hsa-miR-498-5p, hsa-miR-5001-5p, hsa-miR-5003-3p, hsa-miR-5006-3p, hsa-miR-5008-5p, hsa-miR-500a-3p, hsa-miR-500a-5p, hsa-miR-501-3p, hsa-miR-5010-3p, hsa-miR-5010-5p, hsa-miR-502-3p, hsa-miR-506-3p, hsa-miR-508-5p, hsa-miR-5088-5p, hsa-miR-5089-5p, hsa-miR-5093, hsa-miR-510-5p, hsa-miR-511-3p,
hsa-miR-512-5p, hsa-miR-513a-5p, hsa-miR-513b-5p, hsa-miR-516a-3p, hsa-miR-516b-3p, hsa-miR-5186, hsa-miR-5189-5p, hsa-miR-5196-5p, hsa-miR-519d-3p, hsa-miR-520a-5p, hsa-miR-520g-3p, hsa-miR-520h, hsa-miR-522-3p, hsa-miR-525-5p, hsa-miR-526b-5p, hsa-miR-539-5p, hsa-miR-541-5p, hsa-miR-542-3p, hsa-miR-544a, hsa-miR-544b, hsa-miR-548ac, hsa-miR-548ae-3p, hsa-miR-548ah-3p, hsa-miR-548aj-3p, hsa-miR-548am-3p,
hsa-miR-548aq-3p, hsa-miR-548bb-3p, hsa-miR-548c-3p, hsa-miR-548d-3p, hsa-miR-548h-3p, hsa-miR-548j-3p, hsa-miR-548m, hsa-miR-548u, hsa-miR-548x-3p, hsa-miR-548z, hsa-miR-550b-3p, hsa-miR-5571-5p, hsa-miR-5581-5p, hsa-miR-5582-3p, hsa-miR-5582-5p, hsa-miR-5584-5p, hsa-miR-5588-3p, hsa-miR-5589-3p, hsa-miR-5591-5p, hsa-miR-561-5p, hsa-miR-562, hsa-miR-567, hsa-miR-5680, hsa-miR-569, hsa-miR-5690,
hsa-miR-5692a, hsa-miR-5692b, hsa-miR-5692c, hsa-miR-5693, hsa-miR-5697, hsa-miR-5698, hsa-miR-570-3p, hsa-miR-5700, hsa-miR-5708, hsa-miR-574-5p, hsa-miR-578, hsa-miR-5787, hsa-miR-579-3p, hsa-miR-580-3p, hsa-miR-583, hsa-miR-587, hsa-miR-589-5p, hsa-miR-593-5p, hsa-miR-599, hsa-miR-603, hsa-miR-605-3p, hsa-miR-6077, hsa-miR-608, hsa-miR-6081, hsa-miR-6085,
hsa-miR-6086, hsa-miR-6088, hsa-miR-6089, hsa-miR-6090, hsa-miR-612, hsa-miR-6124, hsa-miR-6127, hsa-miR-6129, hsa-miR-6130, hsa-miR-6132, hsa-miR-6133, hsa-miR-615-3p, hsa-miR-616-5p, hsa-miR-619-5p, hsa-miR-623, hsa-miR-625-5p, hsa-miR-629-3p, hsa-miR-630, hsa-miR-637, hsa-miR-642a-5p, hsa-miR-6499-3p, hsa-miR-6499-5p, hsa-miR-650, hsa-miR-6501-3p, hsa-miR-6506-5p,
hsa-miR-6508-3p, hsa-miR-651-3p, hsa-miR-6510-3p, hsa-miR-6511a-5p, hsa-miR-6512-3p, hsa-miR-6513-5p, hsa-miR-6515-3p, hsa-miR-6516-5p, hsa-miR-653-5p, hsa-miR-658, hsa-miR-661, hsa-miR-663a, hsa-miR-664b-3p, hsa-miR-665, hsa-miR-670-3p, hsa-miR-671-3p, hsa-miR-6715b-5p, hsa-miR-6719-3p, hsa-miR-6720-3p, hsa-miR-6720-5p, hsa-miR-6721-5p, hsa-miR-6722-3p, hsa-miR-6726-5p, hsa-miR-6727-3p, hsa-miR-6731-5p,
hsa-miR-6734-5p, hsa-miR-6735-5p, hsa-miR-6736-3p, hsa-miR-6736-5p, hsa-miR-6737-5p, hsa-miR-6739-3p, hsa-miR-6741-3p, hsa-miR-6742-3p, hsa-miR-6742-5p, hsa-miR-6746-3p, hsa-miR-6747-3p, hsa-miR-6747-5p, hsa-miR-6748-5p, hsa-miR-6749-3p, hsa-miR-6751-3p, hsa-miR-6751-5p, hsa-miR-6752-5p, hsa-miR-6756-5p, hsa-miR-6758-5p, hsa-miR-6764-5p, hsa-miR-6766-5p, hsa-miR-6768-5p, hsa-miR-6769a-3p, hsa-miR-6769b-3p, hsa-miR-6776-5p,
hsa-miR-6778-5p, hsa-miR-6779-5p, hsa-miR-6780a-3p, hsa-miR-6780a-5p, hsa-miR-6780b-5p, hsa-miR-6781-5p, hsa-miR-6782-5p, hsa-miR-6784-3p, hsa-miR-6785-5p, hsa-miR-6787-3p, hsa-miR-6787-5p, hsa-miR-6788-5p, hsa-miR-6792-3p, hsa-miR-6792-5p, hsa-miR-6799-5p, hsa-miR-6801-5p, hsa-miR-6802-3p, hsa-miR-6803-5p, hsa-miR-6804-5p, hsa-miR-6805-5p, hsa-miR-6807-5p, hsa-miR-6808-5p, hsa-miR-6809-3p, hsa-miR-6809-5p, hsa-miR-6812-5p,
hsa-miR-6813-5p, hsa-miR-6814-5p, hsa-miR-6816-5p, hsa-miR-6817-3p, hsa-miR-6818-5p, hsa-miR-6819-5p, hsa-miR-6821-5p, hsa-miR-6822-3p, hsa-miR-6827-3p, hsa-miR-6827-5p, hsa-miR-6830-5p, hsa-miR-6831-5p, hsa-miR-6832-3p, hsa-miR-6833-3p, hsa-miR-6834-5p, hsa-miR-6835-5p, hsa-miR-6836-5p, hsa-miR-6837-5p, hsa-miR-6838-5p, hsa-miR-6840-3p, hsa-miR-6842-5p, hsa-miR-6845-3p, hsa-miR-6846-5p, hsa-miR-6847-5p, hsa-miR-6848-5p,
hsa-miR-6856-5p, hsa-miR-6860, hsa-miR-6862-3p, hsa-miR-6862-5p, hsa-miR-6867-3p, hsa-miR-6867-5p, hsa-miR-6870-5p, hsa-miR-6873-3p, hsa-miR-6874-5p, hsa-miR-6875-3p, hsa-miR-6875-5p, hsa-miR-6878-5p, hsa-miR-6879-5p, hsa-miR-6883-5p, hsa-miR-6888-3p, hsa-miR-6892-3p, hsa-miR-6893-5p, hsa-miR-6895-5p, hsa-miR-7-1-3p, hsa-miR-7-5p, hsa-miR-7106-5p, hsa-miR-7110-3p, hsa-miR-7110-5p, hsa-miR-7111-3p, hsa-miR-7111-5p,
hsa-miR-7113-3p, hsa-miR-7113-5p, hsa-miR-7150, hsa-miR-7152-5p, hsa-miR-7153-5p, hsa-miR-7156-5p, hsa-miR-7159-3p, hsa-miR-7161-5p, hsa-miR-7162-3p, hsa-miR-7162-5p, hsa-miR-744-5p, hsa-miR-759, hsa-miR-760, hsa-miR-761, hsa-miR-762, hsa-miR-764, hsa-miR-766-3p, hsa-miR-767-5p, hsa-miR-7703, hsa-miR-7843-5p, hsa-miR-7845-5p, hsa-miR-7977, hsa-miR-802, hsa-miR-8056, hsa-miR-8057,
hsa-miR-8068, hsa-miR-8080, hsa-miR-8082, hsa-miR-8085, hsa-miR-8485, hsa-miR-873-5p, hsa-miR-875-3p, hsa-miR-887-5p, hsa-miR-888-3p, hsa-miR-888-5p, hsa-miR-9-3p, hsa-miR-9-5p, hsa-miR-920, hsa-miR-92a-2-5p, hsa-miR-92a-3p, hsa-miR-92b-3p, hsa-miR-93-5p, hsa-miR-940, hsa-miR-95-5p, hsa-miR-98-5p

microRNA set: cell-cell junction assembly (GO:0007043)
